# normal peptide alpha-N-acetyltransferase activity

Organism: Schizosaccharomyces pombe
Source: PomBase single-locus phenotype annotations

A molecular function phenotype in which the observed rate of peptide alpha-N-acetyltransferase activity is normal (i.e. indistinguishable from wild type).

Genes whose perturbation gives this phenotype (1):
- naa30 (NatC N-acetyltransferase complex catalytic subunit Naa30): naa30-Y71F (amino_acid_mutation, Not assayed or wild type, Enzyme assay data) PMID:34019809; naa30-S24A (amino_acid_mutation, Not assayed or wild type, Enzyme assay data) PMID:34019809

Identifier: FYPO:0007838
Synonyms: normal protein N-terminal acetyltransferase activity
Parent terms: is a normal catalytic activity
